GO term: skeletal muscle satellite cell proliferation
Species: Xenopus tropicalis
Database: Gene Ontology annotations
Description: The multiplication or reproduction of satellite cells, resulting in the expansion of the cell population. Satellite cells are quiescent cells that are located between the basal lamina and the plasmalemma of the muscle fiber, which are the main contributors to postnatal muscle growth. In adult muscle, satellite cells become activated to divide and differentiate in response to muscle damage.
Identifier: GO:0014841
Parent terms: is a skeletal muscle cell proliferation
Aspect: biological process
Evidence codes: ISS sequence or structural similarity

Genes annotated directly (1):
- megf10 (multiple EGF like domains 10): acts upstream of or within, ISS
